Continuous muscle fiber activity hereditary
Homo sapiens, Enrichr library Rare Diseases AutoRIF ARCHS4 Predictions

Set type: genes associated with a disease
Resource: https://amp.pharm.mssm.edu/geneshot/

Genes (200):
PRRC2B, TNNT3, ZBTB47, TOM1L2, FAM168B, KLHL41, EIF4G1, OBSCN, LDB3, FAM168A, CDC27, GPD1, RPL3L, KIF13A, HIPK2, FASN, MYBPC1, PHKA1, KLHL38, TMEM38A, CH17-472G23.4, JPH2, TNNI2, CKMT2, ENO3,
SYNPO, PPP1R3C, SPEG, SNTA1, SEMA3G, BLTP2, ATP2A2, TRDN, COQ8A, WNK1, CORO6, PHLDB1, ATP2A1, C10orf71, DGAT2, LRRC14B, RYR1, DHRS7C, ACTN2, ACO2, MYOM1, CAND2, KIF1C, SKI, FGFRL1,
CHRDL1, CIDEC, FABP3, MYO18A, MYPN, SHISA4, S100A1, NRAP, ADSS1, TNNC1, COX6A2, BTBD1, SGCG, MYLK2, TNS1, PEBP4, CACNA1S, MPRIP, SMTNL2, PLIN4, SLC41A1, TRARG1, OGDH, BCL2L2, SCN4A,
PFKM, FHL1, SVIL, TBC1D9B, HHATL, PRKACA, FYCO1, NFIX, PLIN1, KCNIP2, FITM1, TNPO2, MFN2, ADIPOQ, APOBEC2, SGCA, HERC2, PLPP7, PROB1, ITGA7, ACSS2, ACACB, ZFP91, LMOD2, PACSIN3,
SLN, ACACA, TRIM54, MRAS, STYXL2, MYADML2, MYO1C, FP325317.1, SYNM, SGCD, PCOLCE2, EEF1A2, AQP7, PNPLA2, MYOM3, MB, AMPD1, PPIP5K1, PDE4DIP, PGAM2, ADIPOR2, CASQ1, SRCAP, VPS13D, RHOQ,
BOK, GPD1L, CMYA5, PYGM, NFIC, HSPB6, TRIP12, ME1, TAOK2, DYNC1H1, PC, MTCL2, USP13, MYOZ1, ARHGAP35, AOC3, PERM1, SORBS1, AC013461.1, SEMA6C, LDHD, YWHAG, SIK2, ALPK3, GPAM,
GYS1, ATN1, KLHL31, SMCO1, ANKRD23, TNNC2, TXLNB, CLUH, HSPB8, KTN1, CKM, HDLBP, PPP1R1A, SMTNL1, TMOD4, ZCCHC24, TCAP, MYOM2, ASB10, CTIF, MYOT, NDUFS1, MYBPC2, C14orf180, CIDEA,
SETD7, DCAF6, PTPN11, SMYD1, SYPL2, NFE2L1, AGL, LPL, UBE3C, PGM1, AMOTL1, TLN2, SPTBN1, NPLOC4, LRRC39, TNS2, HUWE1, DVL1, BPNT2, CDC42BPB, FZD4, MAP4, GPIHBP1, MYL1, STBD1
